Disease: Delayed Graft Function
Species: Homo sapiens
Database: DisGeNET, all sources
UMLS: C1566590
Class: Pathologic Function

Score below 0.1, mostly text-mined (6):
BCL2, F5, CXCR3, HMOX1, IL18, LCN2
